Ovis canadensis: curated Gene Ontology annotations
Source: UniProt-GOA
Evidence codes: ISS sequence or structural similarity

cellular response to low-density lipoprotein particle stimulus (biological process, GO:0071404)
- ITGB2 (Integrin beta-2): involved in, ISS

necroptotic signaling pathway (biological process, GO:0097527)
- D6QYX8 (Tumor necrosis factor): involved in, ISS

positive regulation of leukocyte adhesion to vascular endothelial cell (biological process, GO:1904996)
- ITGB2: involved in, ISS

receptor internalization (biological process, GO:0031623)
- ITGB2: involved in, ISS

NADH dehydrogenase (ubiquinone) activity (molecular function, GO:0008137)
- MT-ND4L (NADH-ubiquinone oxidoreductase chain 4L): enables, ISS

copper ion binding (molecular function, GO:0005507)
- PRNP (Major prion protein): enables, ISS

Golgi apparatus (cellular component, GO:0005794)
- PRNP: located in, ISS

membrane (cellular component, GO:0016020)
- ITGB2: located in, ISS

membrane raft (cellular component, GO:0045121)
- PRNP: colocalizes with, ISS
- ITGB2: located in, ISS

mitochondrial inner membrane (cellular component, GO:0005743)
- MT-ND4L: located in, ISS

plasma membrane (cellular component, GO:0005886)
- PRNP: located in, ISS
- ITGB2: located in, ISS

respiratory chain complex I (cellular component, GO:0045271)
- MT-ND4L: part of, ISS
